# GDP phosphatase activity

Organism: Gallus gallus
Source: Gene Ontology annotations
Aspect: molecular function
Evidence codes: IBA biological aspect of ancestor; IEA electronic annotation; ISS sequence or structural similarity

Catalysis of the reaction: GDP + H2O = GMP + phosphate.

Genes annotated directly (2):
- ENTPD2 (ectonucleoside triphosphate diphosphohydrolase 2): enables, IBA; ISS; IEA
- ENTPD5 (ectonucleoside triphosphate diphosphohydrolase 5): enables, ISS; IBA; IEA

Genes annotated directly: enables, IBA (7):
ENTPD1, ENTPD2L, ENTPD3, ENTPD7, ENTPD8, ENTPD8L1, ENTPD8L2

Genes annotated directly: enables, IBA; IEA (4):
ENTPD6 ENTPD4 A0A8V0XQY2 CANT1

Identifier: GO:0004382
Synonyms: guanosine diphosphatase activity; guanosine-diphosphatase activity
Parent terms: is a nucleoside diphosphate phosphatase activity
